Organism: Homo sapiens
Source: Probes & Drugs

Targets (14):
- ABCB11 (ATP binding cassette subfamily B member 11): biochemical pActivity 5.02; cellular pActivity 4.91
- ADRA1A (adrenoceptor alpha 1A): cellular pActivity 5.09
- CHRM1 (cholinergic receptor muscarinic 1): cellular pActivity 4.93
- PTGS1 (prostaglandin-endoperoxide synthase 1): biochemical pActivity 4.54
- RPOA: binding agent
- RPOB: binding agent; biochemical pActivity 7.61
- RPOC: binding agent
- SLCO1A1: cellular pActivity 5.18
- SLCO1A2 (solute carrier organic anion transporter family member 1A2): inhibitor; biochemical pActivity 4.96; cellular pActivity 4.96
- SLCO1A4: cellular pActivity 5.14
- SLCO1B1 (solute carrier organic anion transporter family member 1B1): inhibitor; biochemical pActivity 5.7; cellular pActivity 6.17
- SLCO1B3 (solute carrier organic anion transporter family member 1B3): inhibitor; cellular pActivity 5.52
- SLCO2B1 (solute carrier organic anion transporter family member 2B1): inhibitor; cellular pActivity 5.52
- TBXA2R (thromboxane A2 receptor): cellular pActivity 5.06

Compound: RIFAMYCIN
